Organism: Homo sapiens
Source: miEAA, GO Annotations indirect mature

microRNAs (177):
hsa-miR-4768-5p hsa-miR-6811-3p hsa-miR-518c-5p hsa-miR-548x-3p hsa-miR-152-3p hsa-miR-1290 hsa-miR-5579-5p hsa-miR-127-5p hsa-miR-4290 hsa-miR-548j-3p hsa-miR-4262 hsa-miR-204-5p hsa-miR-7157-5p hsa-miR-3065-5p hsa-miR-150-5p hsa-miR-99a-5p hsa-miR-548f-5p hsa-miR-186-5p hsa-miR-6800-3p hsa-miR-181b-5p hsa-miR-4496 hsa-miR-4753-3p hsa-miR-3925-3p hsa-miR-554 hsa-miR-4684-5p
hsa-miR-4719 hsa-miR-548e-5p hsa-miR-588 hsa-miR-3149 hsa-miR-29b-3p hsa-miR-3675-3p hsa-miR-6807-5p hsa-miR-502-3p hsa-miR-3167 hsa-miR-652-3p hsa-miR-205-3p hsa-miR-3183 hsa-miR-383-3p hsa-miR-186-3p hsa-miR-6514-3p hsa-miR-3934-5p hsa-miR-615-3p hsa-miR-6872-3p hsa-miR-4531 hsa-miR-7850-5p hsa-miR-4287 hsa-miR-4787-3p hsa-miR-5582-3p hsa-miR-548x-5p hsa-miR-548aj-5p
hsa-miR-764 hsa-miR-4724-5p hsa-miR-5585-3p hsa-miR-587 hsa-miR-548az-3p hsa-miR-5703 hsa-miR-6817-3p hsa-miR-3613-3p hsa-miR-7158-3p hsa-miR-6079 hsa-miR-7977 hsa-miR-887-3p hsa-miR-4635 hsa-miR-7110-3p hsa-miR-651-3p hsa-miR-125b-5p hsa-miR-548a-3p hsa-miR-2277-3p hsa-miR-197-3p hsa-miR-511-3p hsa-miR-153-5p hsa-miR-5693 hsa-miR-4680-5p hsa-miR-4712-5p hsa-miR-6867-5p
hsa-miR-548ae-3p hsa-miR-548f-3p hsa-miR-205-5p hsa-miR-30d-3p hsa-miR-636 hsa-miR-130b-5p hsa-miR-378a-3p hsa-miR-30e-3p hsa-miR-548s hsa-miR-6880-5p hsa-miR-211-5p hsa-miR-1181 hsa-miR-92a-3p hsa-miR-548am-3p hsa-miR-877-3p hsa-miR-767-5p hsa-miR-4276 hsa-miR-92a-1-5p hsa-miR-6821-3p hsa-miR-16-5p hsa-miR-148a-3p hsa-miR-3165 hsa-miR-4310 hsa-miR-6769b-3p hsa-miR-4790-3p
hsa-miR-584-5p hsa-miR-501-3p hsa-miR-3119 hsa-miR-6747-3p hsa-miR-214-5p hsa-miR-30a-3p hsa-miR-8070 hsa-miR-548aw hsa-miR-106a-5p hsa-miR-331-3p hsa-miR-4708-3p hsa-miR-6759-3p hsa-miR-6832-3p hsa-miR-548c-3p hsa-miR-1914-5p hsa-miR-668-5p hsa-miR-6771-3p hsa-miR-4279 hsa-miR-21-5p hsa-miR-4802-3p hsa-miR-1249-3p hsa-miR-548aq-3p hsa-miR-6726-3p hsa-miR-548aj-3p hsa-miR-6790-3p
hsa-miR-8071 hsa-miR-218-5p hsa-miR-548g-5p hsa-miR-760 hsa-miR-4755-3p hsa-miR-1468-3p hsa-miR-183-5p hsa-miR-148b-3p hsa-miR-548e-3p hsa-miR-299-5p hsa-miR-640 hsa-miR-4723-3p hsa-miR-876-5p hsa-miR-548ar-3p hsa-miR-3663-5p hsa-miR-335-5p hsa-miR-5004-3p hsa-miR-4516 hsa-miR-520f-3p hsa-miR-24-3p hsa-miR-146a-5p hsa-miR-4701-5p hsa-miR-4435 hsa-miR-5701 hsa-miR-548ah-3p
hsa-miR-1250-3p hsa-miR-125a-3p hsa-miR-6847-3p hsa-miR-107 hsa-miR-5581-3p hsa-miR-181a-5p hsa-miR-129-5p hsa-miR-1180-3p hsa-miR-3202 hsa-miR-378a-5p hsa-miR-770-5p hsa-miR-196a-3p hsa-miR-6873-3p hsa-miR-203b-3p hsa-miR-4284 hsa-miR-6833-3p hsa-miR-4434 hsa-miR-206 hsa-miR-6720-3p hsa-miR-5680 hsa-miR-4533 hsa-miR-6131 hsa-miR-377-3p hsa-miR-3187-3p hsa-miR-6809-5p
hsa-miR-302c-3p hsa-miR-4685-3p

microRNA set: embryo implantation (GO:0007566)
